Liver Male 70-79
Homo sapiens, Enrichr library GTEx Tissues V8 2023

Set type: genes expressed above or below average in a tissue or tissue sample
Resource: https://gtexportal.org/home/

Up-regulated or higher (100):
- TM4SF4 (transmembrane 4 L six family member 4)
- DMGDH (dimethylglycine dehydrogenase)
- GLYCTK (glycerate kinase)
- PROC (protein C, inactivator of coagulation factors Va and VIIIa)
- FETUB (fetuin B)
- UGT2B15 (UDP glucuronosyltransferase family 2 member B15)
- ARID3C (AT-rich interaction domain 3C)
- PIPOX (pipecolic acid and sarcosine oxidase)
- APOC3 (apolipoprotein C3)
- UPB1 (beta-ureidopropionase 1)
- DHTKD1 (dehydrogenase E1 and transketolase domain containing 1)
- ADH4 (alcohol dehydrogenase 4 (class II), pi polypeptide)
- GSTA2 (glutathione S-transferase alpha 2)
- ANG (angiogenin)
- APOC1 (apolipoprotein C1)
- APOH (apolipoprotein H)
- ABCG8 (ATP binding cassette subfamily G member 8)
- ACOT12 (acyl-CoA thioesterase 12)
- APOC2 (apolipoprotein C2)
- SLC22A25 (solute carrier family 22 member 25)
- CYP2C9 (cytochrome P450 family 2 subfamily C member 9)
- SLC38A3 (solute carrier family 38 member 3)
- ACSM5 (acyl-CoA synthetase medium chain family member 5)
- APOA1 (apolipoprotein A1)
- CYP2A6 (cytochrome P450 family 2 subfamily A member 6)
- BHMT (betaine--homocysteine S-methyltransferase)
- ANGPTL3 (angiopoietin like 3)
- ADH6 (alcohol dehydrogenase 6 (class V))
- UGT2B10 (UDP glucuronosyltransferase family 2 member B10)
- CYP4A11 (cytochrome P450 family 4 subfamily A member 11)
- RBP4 (retinol binding protein 4)
- LIPC (lipase C, hepatic type)
- APOM (apolipoprotein M)
- SLC30A10 (solute carrier family 30 member 10)
- SPP2 (secreted phosphoprotein 2)
- ACADSB (acyl-CoA dehydrogenase short/branched chain)
- CYP2A7 (cytochrome P450 family 2 subfamily A member 7)
- HSD17B13 (hydroxysteroid 17-beta dehydrogenase 13)
- ADH1A (alcohol dehydrogenase 1A (class I), alpha polypeptide)
- PAH (phenylalanine hydroxylase)
- TMPRSS6 (transmembrane serine protease 6)
- SERPINA4 (serpin family A member 4)
- CYP4A22 (cytochrome P450 family 4 subfamily A member 22)
- HAO1 (hydroxyacid oxidase 1)
- CFHR2 (complement factor H related 2)
- ITIH2 (inter-alpha-trypsin inhibitor heavy chain 2)
- SERPINA11 (serpin family A member 11)
- GLYAT (glycine-N-acyltransferase)
- SERPINC1 (serpin family C member 1)
- HRG (histidine rich glycoprotein)
- ELFN1 (extracellular leucine rich repeat and fibronectin type III domain containing 1)
- HAAO (3-hydroxyanthranilate 3,4-dioxygenase)
- SLCO1B3 (solute carrier organic anion transporter family member 1B3)
- APOC4 (apolipoprotein C4)
- AHSG (alpha 2-HS glycoprotein)
- APOA2 (apolipoprotein A2)
- FMO3 (flavin containing dimethylaniline monoxygenase 3)
- SERPIND1 (serpin family D member 1)
- KLKB1 (kallikrein B1)
- LBX2 (ladybird homeobox 2)
- CYP2D7 (cytochrome P450 family 2 subfamily D member 7 (gene/pseudogene))
- SHBG (sex hormone binding globulin)
- EHHADH (enoyl-CoA hydratase and 3-hydroxyacyl CoA dehydrogenase)
- CYP2C8 (cytochrome P450 family 2 subfamily C member 8)
- SLC10A1 (solute carrier family 10 member 1)
- A1BG (alpha-1-B glycoprotein)
- SLC22A1 (solute carrier family 22 member 1)
- GRHPR (glyoxylate and hydroxypyruvate reductase)
- AKR1D1 (aldo-keto reductase family 1 member D1)
- CFHR1 (complement factor H related 1)
- TTC36 (tetratricopeptide repeat domain 36)
- AKR1C4 (aldo-keto reductase family 1 member C4)
- OTC (ornithine transcarbamylase)
- F7 (coagulation factor VII)
- MBL2 (mannose binding lectin 2)
- NPW (neuropeptide W)
- SLC22A7 (solute carrier family 22 member 7)
- AGXT (alanine--glyoxylate aminotransferase)
- LPA (lipoprotein(a))
- CYP1A2 (cytochrome P450 family 1 subfamily A member 2)
- ALB (albumin)
- BHMT2 (betaine--homocysteine S-methyltransferase 2)
- TTR (transthyretin)
- F13B (coagulation factor XIII B chain)
- MAT1A (methionine adenosyltransferase 1A)
- SLC2A2 (solute carrier family 2 member 2)
- PGLYRP2 (peptidoglycan recognition protein 2)
- SLC27A5 (solute carrier family 27 member 5)
- SLC22A9 (solute carrier family 22 member 9)
- SARDH (sarcosine dehydrogenase)
- BAAT (bile acid-CoA:amino acid N-acyltransferase)
- GYS2 (glycogen synthase 2)
- RTP3 (receptor transporter protein 3)
- NR1I3 (nuclear receptor subfamily 1 group I member 3)
- PON1 (paraoxonase 1)
- DCXR (dicarbonyl and L-xylulose reductase)
- KNG1 (kininogen 1)
- A1CF (APOBEC1 complementation factor)
- PKLR (pyruvate kinase L/R)
- UROC1 (urocanate hydratase 1)
